Gene list: Wwox
Species: Drosophila melanogaster
Database: FlyEnrichr library GO Biological Process 2018
Set type: genes annotated to a Gene Ontology biological process

Genes (74):
- 18w (18 wheeler)
- CG14722 (uncharacterized protein)
- unc-45 (uncoordinated 45)
- Npc2e (Niemann-Pick type C-2e)
- SPE (Spatzle-Processing Enzyme)
- CecA1 (Cecropin A1)
- slif (slimfast)
- Drs (Drosomycin)
- Nxt1 (NTF2-related export protein 1)
- Coq2 (Coenzyme Q biosynthesis protein 2)
- CG30060 (uncharacterized protein)
- CG32706 (uncharacterized protein)
- CG16799 (uncharacterized protein)
- NimB2 (Nimrod B2)
- PPO1 (Prophenoloxidase 1)
- Src42A (Src oncogene at 42A)
- CBP (sarcoplasmic calcium-binding protein)
- Ubc7 (Ubiquitin conjugating enzyme 7)
- Listericin (listericin)
- imd (immune deficiency)
- NimB3 (Nimrod B3)
- St3 (Sulfotransferase 3)
- mtd (mustard)
- Prosalpha6T (Proteasome alpha6 subunit, Testis-specific)
- NimB4 (Nimrod B4)
- Hr78 (Hormone-receptor-like in 78)
- Charon (charon)
- AttA (Attacin-A)
- dome (domeless)
- Pcmt (Protein-L-isoaspartate (D-aspartate) O-methyltransferase)
- CG42359 (uncharacterized protein)
- NimC1 (Nimrod C1)
- Thor (thor)
- Rab14 (Rab14)
- Crag (Calmodulin-binding protein related to a Rab3 GDP/GTP exchange protein)
- Gprk2 (G protein-coupled receptor kinase 2)
- Traf4 (TNF-receptor-associated factor 4)
- PPO2 (Prophenoloxidase 2)
- CG8492 (uncharacterized protein)
- Cyp6a20 (Cytochrome P450 6a20)
- sick (sickie)
- CG13994 (uncharacterized protein)
- BomS3 (Bomanin Short 3)
- Dredd (Death related ced-3/Nedd2-like caspase)
- Pp1alpha-96A (Protein phosphatase 1alpha at 96A)
- wntD (wnt inhibitor of Dorsal)
- Npc2a (Niemann-Pick type C-2a)
- GNBP1 (Gram-negative bacteria binding protein 1)
- Mtk (Metchnikowin)
- faf (fat facets)
- eater (eater)
- Srpk79D (Serine-arginine protein kinase at 79D)
- BobA (Brother of Bearded A)
- CG16756 (uncharacterized protein)
- Kots (Kotsubu)
- CG32795 (uncharacterized protein)
- CecA2 (Cecropin A2)
- subdued (subdued)
- LanB1 (LanB1)
- Tab2 (TAK1-associated binding protein 2)
- PDCD-5 (Programmed Cell Death 5)
- Tasp1 (Taspase 1)
- spz (spatzle)
- Myd88 (Myd88)
- polyph (polyphemus)
- wun (wunen)
- Hsp27 (Heat shock protein 27)
- Ets21C (Ets at 21C)
- Dro (Drosocin)
- CG7054 (uncharacterized protein)
- Fuca (alpha-L-fucosidase)
- NimB1 (Nimrod B1)
- NimB5 (Nimrod B5)
- CG30062 (uncharacterized protein)
